NONMMUG025329
Mus musculus, miEAA, NPInter mature

microRNAs (2):
- mmu-miR-670-3p
- mmu-miR-6339
